RG9MTD3
Homo sapiens, Enrichr library BioPlex 2017

Set type: proteins that physically interact with the named protein or belong to its complex
Resource: http://bioplex.hms.harvard.edu/

Genes (28):
DAP3, MRPS10, MRPS11, MRPS14, MRPS15, MRPS16, MRPS18B, MRPS18C, MRPS2, MRPS21, MRPS23, MRPS24, MRPS25, MRPS26, MRPS27, MRPS28, MRPS31, MRPS33, MRPS34, MRPS35, MRPS5, MRPS7, MRPS9, NOA1, PTCD3,
PTX3, RPL26L1, TUBA8
